pancreatic acinar cell adenocarcinoma
Caenorhabditis elegans, Alliance of Genome Resources disease annotations

A pancreatic adenocarcinoma that has material basis in cells with morphological resemblance to acinar cells and is associated with increased serum lipase.

Identifier: DOID:5742
Synonyms: pancreatic acinar cell carcinoma
Parent terms: is a acinar cell carcinoma; is a pancreatic adenocarcinoma
Evidence codes: IEA electronic annotation

Associated genes (3):
- lin-45 (Raf homolog serine/threonine-protein kinase): implicated via orthology, IEA based on BRAF (Hsa)
- src-1 (Tyrosine protein-kinase src-1): marker via orthology, IEA based on Src (Rno)
- src-2 (Tyrosine protein-kinase src-2): marker via orthology, IEA based on Src (Rno)
